Gene list: Hemochromatosis type 2 ORPHA:79230
Species: Homo sapiens
Database: Enrichr library Orphanet Augmented 2021
Set type: genes associated with a disease
Resource: http://www.orphadata.org/

Genes (102):
- A1BG (alpha-1-B glycoprotein)
- ABCG5 (ATP binding cassette subfamily G member 5)
- ABHD1 (abhydrolase domain containing 1)
- AC016712
- AC073065
- AC110926
- ACSM2A (acyl-CoA synthetase medium chain family member 2A)
- ACSM2B (acyl-CoA synthetase medium chain family member 2B)
- ADH4 (alcohol dehydrogenase 4 (class II), pi polypeptide)
- AGXT (alanine--glyoxylate aminotransferase)
- AKR1D1 (aldo-keto reductase family 1 member D1)
- AL049794
- ALDH8A1 (aldehyde dehydrogenase 8 family member A1)
- AMD1P4 (adenosylmethionine decarboxylase 1 pseudogene 4)
- ANKS4B (ankyrin repeat and sterile alpha motif domain containing 4B)
- APOC1P1 (apolipoprotein C1 pseudogene 1)
- APOF (apolipoprotein F)
- ART4 (ADP-ribosyltransferase 4 (inactive) (Dombrock blood group))
- ASGR1 (asialoglycoprotein receptor 1)
- ATAD3C (ATPase family AAA domain containing 3C)
- BNIP3P28 (BCL2 interacting protein 3 pseudogene 28)
- C2orf92 (chromosome 2 open reading frame 92)
- C4BPB (complement component 4 binding protein beta)
- C5AR2 (complement C5a receptor 2)
- CA5A (carbonic anhydrase 5A)
- CCDC198 (coiled-coil domain containing 198)
- CCDC200 (coiled-coil domain containing 200)
- CCDC38 (coiled-coil domain containing 38)
- CCL16 (C-C motif chemokine ligand 16)
- CCNB3P1 (cyclin B3 pseudogene 1)
- CD84 (CD84 molecule)
- CEACAM22P (CEA cell adhesion molecule 22, pseudogene)
- CLEC4M (C-type lectin domain family 4 member M)
- CNDP1 (carnosine dipeptidase 1)
- CPN2 (carboxypeptidase N subunit 2)
- CRX (cone-rod homeobox)
- CYP1A2 (cytochrome P450 family 1 subfamily A member 2)
- CYP3A43 (cytochrome P450 family 3 subfamily A member 43)
- CYP3A5 (cytochrome P450 family 3 subfamily A member 5)
- CYP8B1 (cytochrome P450 family 8 subfamily B member 1)
- CYSLTR1 (cysteinyl leukotriene receptor 1)
- FCAR (Fc alpha receptor)
- G6PC1 (glucose-6-phosphatase catalytic subunit 1)
- GALR1 (galanin receptor 1)
- GDPGP1 (GDP-D-glucose phosphorylase 1)
- GPR82 (G protein-coupled receptor 82)
- GYG2P1 (glycogenin 2 pseudogene 1)
- HAMP (hepcidin antimicrobial peptide)
- HJV (hemojuvelin BMP co-receptor)
- HNRNPA1P54 (heterogeneous nuclear ribonucleoprotein A1 pseudogene 54)
- HP (haptoglobin)
- HRG (histidine rich glycoprotein)
- HSD17B13 (hydroxysteroid 17-beta dehydrogenase 13)
- IDO2 (indoleamine 2,3-dioxygenase 2)
- IL10 (interleukin 10)
- ITIH1 (inter-alpha-trypsin inhibitor heavy chain 1)
- KIR3DX1 (killer cell immunoglobulin like receptor, three Ig domains X1 (pseudogene))
- KLB (klotho beta)
- KMO (kynurenine 3-monooxygenase)
- KNG1 (kininogen 1)
- KYNU (kynureninase)
- LIPC (lipase C, hepatic type)
- MAS1 (MAS1 proto-oncogene, G protein-coupled receptor)
- METTL21A (methyltransferase 21A, HSPA lysine)
- MOGAT3 (monoacylglycerol O-acyltransferase 3)
- MPV17L (MPV17 mitochondrial inner membrane protein like)
- MRPS17P1 (mitochondrial ribosomal protein S17 pseudogene 1)
- NPFFR1 (neuropeptide FF receptor 1)
- NR1I3 (nuclear receptor subfamily 1 group I member 3)
- NUGGC (nuclear GTPase, germinal center associated)
- OR7D2 (olfactory receptor family 7 subfamily D member 2)
- OTOA (otoancorin)
- PCDHB1 (protocadherin beta 1)
- PGBD4 (piggyBac transposable element derived 4)
- PLA2G2C (phospholipase A2 group IIC)
- PLG (plasminogen)
- RBM22P2 (RNA binding motif protein 22 pseudogene 2)
- RDH16 (retinol dehydrogenase 16)
- RHBG (Rh family B glycoprotein)
- SAG (S-antigen visual arrestin)
- SDS (serine dehydratase)
- SERPINA10 (serpin family A member 10)
- SIGLEC11 (sialic acid binding Ig like lectin 11)
- SLC10A1 (solute carrier family 10 member 1)
- SLC13A5 (solute carrier family 13 member 5)
- SLC22A9 (solute carrier family 22 member 9)
- SLC25A45 (solute carrier family 25 member 45)
- SLC27A5 (solute carrier family 27 member 5)
- SLC35E3 (solute carrier family 35 member E3)
- SLC51A (solute carrier family 51 member A)
- SPP2 (secreted phosphoprotein 2)
- SPRYD4 (SPRY domain containing 4)
- SULT2A1 (sulfotransferase family 2A member 1)
- TAT (tyrosine aminotransferase)
- TCF23 (transcription factor 23)
- TMEM78 (transmembrane protein 78)
- TNFSF14 (TNF superfamily member 14)
- TRIM73 (tripartite motif containing 73)
- UPB1 (beta-ureidopropionase 1)
- YWHAQP5 (YWHAQ pseudogene 5)
- ZNF556 (zinc finger protein 556)
- ZNF716 (zinc finger protein 716)
